Disease: infantile liver failure syndrome 1
Species: Homo sapiens
Database: Alliance of Genome Resources disease annotations
Description: An infantile liver failure syndrome that has material basis in homozygous mutation in the LARS gene (LARS1) on chromosome 5q32.
Identifier: DOID:0080717
Synonyms: acute infantile liver failure-multisystemic involvement syndrome; ILFS1; LARS1-RELATED CONDITION
Parent terms: is a autosomal recessive disease; is a infantile liver failure syndrome
Evidence codes: IAGP association of genotype and phenotype; IEA electronic annotation

Associated genes (1):
- LARS1 (leucyl-tRNA synthetase 1): implicated via orthology, IEA based on lars1b (Dre) | implicated, IAGP
